Organism: Homo sapiens
Source: DSigDB
Evidence: kinase inhibitor profiling, GSK panel

Targets (3):
- AURKA (aurora kinase A): 11.65% of control activity at 1uM
- IKBKE (inhibitor of nuclear factor kappa B kinase subunit epsilon): 7.87% of control activity at 1uM
- MAP4K4 (mitogen-activated protein kinase kinase kinase kinase 4): 8.4% of control activity at 1uM

Compound: GW429374A
